necroptotic process
Mus musculus, Gene Ontology annotations

A programmed necrotic cell death process which begins when a cell receives a signal (e.g. a ligand binding to a death receptor or to a Toll-like receptor), and proceeds through a series of biochemical events (signaling pathways), characterized by activation of receptor-interacting serine/threonine-protein kinase 1 and/or 3 (RIPK1/3, also called RIP1/3) and by critical dependence on mixed lineage kinase domain-like (MLKL), and which typically lead to common morphological features of necrotic cell death. The process ends when the cell has died. The process is divided into a signaling phase, and an execution phase, which is triggered by the former.

Identifier: GO:0070266
Synonyms: RIPK1-mediated regulated necrosis
Parent terms: is a programmed necrotic cell death
Child terms with annotated genes: necroptotic signaling pathway (9); execution phase of necroptosis (3); ripoptosome assembly involved in necroptotic process (3)
Aspect: biological process
Evidence codes: IBA biological aspect of ancestor; IDA direct assay; IEA electronic annotation; IGI genetic interaction; IMP mutant phenotype; ISO sequence orthology; ISS sequence or structural similarity

Genes annotated directly (15):
- Trp53 (transformation related protein 53): acts upstream of or within, IGI with Ppif PMID:22726440
- Ripk1 (receptor (TNFRSF)-interacting serine-threonine kinase 1): acts upstream of or within, IGI with Tnf (occurs in fibroblast) PMID:19498109; IGI with Ripk3 (occurs in fibroblast) PMID:19498109; IGI with Tnf PMID:21052097; IGI with Fas PMID:21052097; 2 more | involved in, IDA PMID:28701375; IMP PMID:28842570; IMP PMID:29440439; IMP PMID:30867408; 5 more
- Pgam5 (phosphoglycerate mutase family member 5): involved in, IMP PMID:22265414
- Ppif (peptidylprolyl isomerase F (cyclophilin F)): acts upstream of or within, IGI with Trp53 (occurs in fibroblast) PMID:22726440
- Birc2 (baculoviral IAP repeat-containing 2): involved in, IMP PMID:21052097; IEA
- Trpm7 (transient receptor potential cation channel, subfamily M, member 7): involved in, ISS; IEA; ISO
- Itpk1 (inositol 1,3,4-triphosphate 5/6 kinase): involved in, ISS; IEA; ISO
- Ipmk (inositol polyphosphate multikinase): involved in, ISS; IEA; ISO
- Cyld (CYLD lysine 63 deubiquitinase): acts upstream of or within, IGI with Tnf PMID:21052097; IGI with Tnf (occurs in fibroblast) PMID:22037414; IGI with Ripk1 (occurs in fibroblast) PMID:22037414; IGI with Casp8 (occurs in fibroblast) PMID:22037414; 2 more | involved in, IBA
- Birc3 (baculoviral IAP repeat-containing 3): involved in, IDA PMID:21052097; IEA
- Pygl (liver glycogen phosphorylase): acts upstream of or within, IGI with Ripk3 PMID:19498109
- Fasl (Fas ligand): involved in, IEA; ISO
- Mlkl (mixed lineage kinase domain-like): involved in, IMP PMID:23835476; IMP PMID:24012422; IEA; ISO
- Ripk3 (receptor-interacting serine-threonine kinase 3): acts upstream of or within, IGI with Tnf (occurs in fibroblast) PMID:19498109; IGI with Tnf (occurs in fibroblast) PMID:21368763; IGI with Casp8 (occurs in fibroblast) PMID:21368763; IGI with Cflar (occurs in fibroblast) PMID:21368763; 5 more | involved in, IMP PMID:24012422; IEA; ISO
- Nlrp6 (NLR family, pyrin domain containing 6): acts upstream of or within, IMP (occurs in macrophage; occurs in lung; happens during defense response to Gram-positive bacterium; has input Ripk3) PMID:30248149; IMP (occurs in neutrophil; occurs in lung; happens during defense response to Gram-positive bacterium; has input Ripk3) PMID:30248149

Further genes annotated to more specific terms (5):
Fadd Fas Tlr3 Tnf Zbp1
